Organism: Homo sapiens
Source: Rat Genome Database disease ontology annotations
Evidence codes: EXP inferred from experiment; IAGP association of genotype and phenotype

Genes annotated directly (177):
- AFG3L2: IAGP from ClinVar PMID:25741868
- AHI1: IAGP from ClinVar PMID:25741868
- AIPL1: IAGP from ClinVar PMID:10615133; IAGP from ClinVar PMID:10873396
- ALG3: IAGP from ClinVar PMID:25741868
- ALMS1: IAGP from ClinVar PMID:11941370; IAGP from ClinVar PMID:17594715
- ALOXE3: IAGP from ClinVar PMID:16116617
- ANKRD11: IAGP from ClinVar PMID:21782149
- ARID1B: IAGP from ClinVar PMID:22426309; IAGP from ClinVar PMID:23929686
- ARMC9: IAGP from ClinVar PMID:25741868
- ATAD3A: IAGP from ClinVar PMID:25741868
- ATP1A3: IAGP from ClinVar PMID:24468074; IAGP from ClinVar PMID:25624492; IAGP from ClinVar PMID:28492532
- BAP1: IAGP from ClinVar PMID:25741868
- BCOR: IAGP from ClinVar PMID:25741868
- BLOC1S3: IAGP from ClinVar PMID:25741868
- BRAF: IAGP from ClinVar PMID:15035987; IAGP from ClinVar PMID:17551924
- CACNA1A: IAGP from ClinVar PMID:10024348; IAGP from ClinVar PMID:11439943; IAGP from ClinVar PMID:17576681; 1 more
- CACNA1E: IAGP from ClinVar PMID:25741868
- CACNA1F: IAGP from ClinVar PMID:10900517; IAGP from ClinVar PMID:11281458
- CAPN1: IAGP from ClinVar PMID:17576681; IAGP from ClinVar PMID:25741868
- CASK: IAGP from ClinVar PMID:18414213; IAGP from ClinVar PMID:25741868
- CBS (cystathionine beta-synthase): IAGP from ClinVar PMID:10338090
- CC2D2A: IAGP from ClinVar PMID:19777577
- CCDC174: IAGP from ClinVar PMID:25741868
- CDC42: IAGP from ClinVar PMID:25741868
- CEP290: IAGP from ClinVar PMID:16682970; IAGP from ClinVar PMID:16909394
- CHAMP1 (chromosome alignment maintaining phosphoprotein 1): IAGP from ClinVar PMID:25741868
- CHD7: IAGP from ClinVar PMID:25741868
- CHRNA4: IAGP from ClinVar PMID:28492532
- CIT: IAGP from ClinVar PMID:25741868
- CLCN3: IAGP from ClinVar PMID:25741868
- COL4A1: IAGP from ClinVar PMID:3691802
- COQ8A: IAGP from ClinVar PMID:25741868
- CPLANE1: IAGP from ClinVar PMID:24178751; IAGP from ClinVar PMID:25741868
- CPT2: IAGP from ClinVar PMID:10090476
- CREBBP: IAGP from ClinVar PMID:25741868
- CTNNA1: IAGP from ClinVar PMID:25741868
- CYP1B1: IAGP from ClinVar PMID:25741868
- DDX3X: IAGP from ClinVar PMID:25741868
- DENND5B: IAGP from ClinVar PMID:25741868
- DEPDC5: IAGP from ClinVar PMID:23542697
- DGKE: IAGP from ClinVar PMID:23274426
- DHDDS: IAGP from ClinVar PMID:25741868
- DYNC1H1: IAGP from ClinVar PMID:25741868
- DYSF: IAGP from ClinVar PMID:19084402
- EBF3 (EBF transcription factor 3): IAGP from ClinVar PMID:25741868
- ECHS1: IAGP from ClinVar PMID:25741868
- EMC1: IAGP from ClinVar PMID:28492532
- EP300: IAGP from ClinVar PMID:25741868
- EXT1: IAGP from ClinVar PMID:10713884
- EYA1: IAGP from ClinVar PMID:17576681
- FBN1: IAGP from ClinVar PMID:17657824
- FH: IAGP from ClinVar PMID:28492532
- FMO3: IAGP from ClinVar PMID:35853340
- FOXG1: IAGP from ClinVar PMID:19564653; IAGP from ClinVar PMID:19578037
- FOXP1: IAGP from ClinVar PMID:25741868
- FRMD5: IAGP from ClinVar PMID:25741868
- FRMD7: IAGP from ClinVar PMID:25741868
- GABRB2: IAGP from ClinVar PMID:25741868
- GABRG2: IAGP from ClinVar PMID:25741868
- GAN: IAGP from ClinVar PMID:15897506
- GDI1: IAGP from ClinVar PMID:25741868
- GFER: IAGP from ClinVar PMID:25741868
- GJB4: IAGP from ClinVar PMID:25741868
- GJC2: IAGP from ClinVar PMID:25741868; IAGP from ClinVar PMID:26354221
- GLI3: IAGP from ClinVar PMID:25741868
- GPR143: IAGP from ClinVar PMID:15965158; IAGP from ClinVar PMID:16704458
- GRIN1: IAGP from ClinVar PMID:25741868
- GUCY2D: IAGP from ClinVar PMID:25741868
- HARS1 (histidyl-tRNA synthetase 1): IAGP from ClinVar PMID:17576681; IAGP from ClinVar PMID:25741868
- HEXA: IAGP from ClinVar PMID:12108829
- HIBCH: IAGP from ClinVar PMID:17160907; IAGP from ClinVar PMID:25741868
- HUWE1: IAGP from ClinVar PMID:25741868
- ITPR1: IAGP from ClinVar PMID:10664581; IAGP from ClinVar PMID:12824425
- KAT6B: IAGP from ClinVar PMID:25741868
- KCNA2 (potassium voltage-gated channel subfamily A member 2): IAGP from ClinVar PMID:25741868
- KCNC3: IAGP from ClinVar PMID:16501573; IAGP from ClinVar PMID:28492532
- KCNQ2: IAGP from ClinVar PMID:12742592; IAGP from ClinVar PMID:17576681; IAGP from ClinVar PMID:26795593
- KCNV2: IAGP from ClinVar PMID:17896311
- KDM1A: IAGP from ClinVar PMID:25741868
- KIF1A: IAGP from ClinVar PMID:25741868
- KIF2A: IAGP from ClinVar PMID:25741868
- KIF4A: IAGP from ClinVar PMID:25741868
- KIF7: IAGP from ClinVar PMID:25741868
- KMT2A: IAGP from ClinVar; IAGP from ClinVar PMID:22795537
- KMT2E: IAGP from ClinVar; IAGP from ClinVar PMID:25741868
- L1CAM (L1 cell adhesion molecule): IAGP from ClinVar PMID:10797421
- LAMA2: IAGP from ClinVar PMID:16199547
- MAGEL2: IAGP from ClinVar PMID:25473036; IAGP from ClinVar PMID:27195816
- MAN2B1: IAGP from ClinVar PMID:16199547
- MAPK8IP3: IAGP from ClinVar PMID:25741868
- MAST1: IAGP from ClinVar PMID:25741868
- MECP2: IAGP from ClinVar PMID:10508514
- MFN2: IAGP from ClinVar PMID:25741868
- MIP: IAGP from ClinVar PMID:25741868
- MIPEP: IAGP from ClinVar PMID:25741868
- MKS1: IAGP from ClinVar PMID:24886560
- MME: IAGP from ClinVar PMID:25741868
- MSH6: IAGP from ClinVar PMID:15483016
- MT-ND5: IAGP from ClinVar PMID:18977334
- MYO7A: IAGP from ClinVar PMID:25404053
- NADK2: IAGP from ClinVar PMID:25741868
- NARS2: IAGP from ClinVar PMID:25741868
- NBAS (NBAS subunit of NRZ tethering complex): IAGP from ClinVar PMID:25741868
- NHS: IAGP from ClinVar PMID:14564667
- NIPBL: IAGP from ClinVar PMID:25741868
- NMNAT1: IAGP from ClinVar PMID:20301475
- NR2F1: IAGP from ClinVar PMID:28492532
- NSD1: IAGP from ClinVar PMID:12464997; IAGP from ClinVar PMID:18414213; IAGP from ClinVar PMID:25741868
- NUBPL: IAGP from ClinVar PMID:20818383
- OCA2: IAGP from ClinVar PMID:10094567; IAGP from ClinVar PMID:19865097; IAGP from ClinVar PMID:23010199; 2 more
- OGT (O-linked N-acetylglucosamine (GlcNAc) transferase): IAGP from ClinVar PMID:25741868
- OPA1: IAGP from ClinVar PMID:17722006
- OSGEP: IAGP from ClinVar PMID:25741868
- OTX2: IAGP from ClinVar PMID:25741868
- PAX6: IAGP from ClinVar PMID:12634864; IAGP from ClinVar PMID:17406642
- PEX6: IAGP from ClinVar PMID:15542397; IAGP from ClinVar PMID:28492532
- PHIP: IAGP from ClinVar PMID:25741868
- PIGQ (phosphatidylinositol glycan anchor biosynthesis class Q): IAGP from ClinVar PMID:16199547
- PIK3CA (phosphatidylinositol-4,5-bisphosphate 3-kinase catalytic subunit alpha): IAGP from ClinVar PMID:22209294
- PLA2G6: IAGP from ClinVar PMID:19138334; IAGP from ClinVar PMID:25741868
- PMP22: IAGP from ClinVar PMID:10399754
- PMPCA: IAGP from ClinVar PMID:25741868
- PNPLA6: IAGP from ClinVar PMID:25033069
- PNPT1: IAGP from ClinVar PMID:28492532
- POLR3A: IAGP from ClinVar PMID:25741868
- POLR3B: IAGP from ClinVar PMID:22036172; IAGP from ClinVar PMID:23355746; IAGP from ClinVar PMID:25339210
- PPP2R5C: IAGP from ClinVar PMID:25741868
- PPP5C: IAGP from ClinVar PMID:35361529
- PURA: IAGP from ClinVar PMID:25741868
- RAB3A: IAGP from ClinVar PMID:25741868
- RAB5B: IAGP from ClinVar PMID:25741868
- RAC3: IAGP from ClinVar PMID:25741868
- RFC1: IAGP from ClinVar PMID:25741868
- RHO: IAGP from ClinVar PMID:10967073
- RINT1: IAGP from ClinVar PMID:25741868
- RNASEH2B: IAGP from ClinVar PMID:16845400
- RNU6ATAC: IAGP from ClinVar PMID:25741868
- ROGDI: IAGP from ClinVar PMID:22424600
- RPGRIP1: EXP from CTD PMID:11283794; IAGP from ClinVar
- RTN4IP1: IAGP from ClinVar PMID:25741868; IAGP from ClinVar PMID:28492532
- RYR1: IAGP from ClinVar PMID:16199547; IAGP from ClinVar PMID:18253926; IAGP from ClinVar PMID:25741868
- SALL1 (spalt like transcription factor 1): IAGP from ClinVar PMID:28492532
- SATB2: IAGP from ClinVar PMID:25741868
- SCAPER: IAGP from ClinVar PMID:25741868
- SCN2A (sodium voltage-gated channel alpha subunit 2): IAGP from ClinVar; IAGP from ClinVar PMID:12620097; IAGP from ClinVar PMID:18414213; 1 more
- SCN8A (sodium voltage-gated channel alpha subunit 8): IAGP from ClinVar PMID:25741868
- SCUBE3: IAGP from ClinVar PMID:25741868
- SDHA: IAGP from ClinVar PMID:20484225; IAGP from ClinVar PMID:25741868
- SDHB: IAGP from ClinVar PMID:25741868
- SERPINA1: IAGP from ClinVar PMID:10194472
- SKI: IAGP from ClinVar PMID:19114989
- SLC19A2 (solute carrier family 19 member 2): IAGP from ClinVar PMID:19643445
- SLC25A46: IAGP from ClinVar PMID:25741868
- SLC38A8: IAGP from ClinVar; IAGP from ClinVar PMID:24290379; IAGP from ClinVar PMID:25741868
- SLC39A8: IAGP from ClinVar PMID:25741868
- SLC45A2: IAGP from ClinVar PMID:25741868
- SLC6A3: IAGP from ClinVar PMID:10889530
- SOX11: IAGP from ClinVar PMID:25741868
- SPG11: IAGP from ClinVar PMID:18079167
- SPG7: IAGP from ClinVar PMID:16534102; IAGP from ClinVar PMID:21623769; IAGP from ClinVar PMID:25741868
- STAG2: IAGP from ClinVar PMID:25741868
- SURF1: IAGP from ClinVar PMID:17576681
- SYNE1 (spectrin repeat containing nuclear envelope protein 1): IAGP from ClinVar PMID:25741868
- TBC1D24: IAGP from ClinVar PMID:24033266
- TBCK: IAGP from ClinVar PMID:16199547; IAGP from ClinVar PMID:25741868
- TFAP2A: IAGP from ClinVar PMID:25741868
- TICAM1: IAGP from ClinVar PMID:25741868
- TMEM67: IAGP from ClinVar PMID:19466712; IAGP from ClinVar PMID:25741868
- TTN: IAGP from ClinVar PMID:25741868
- TUBA1A: IAGP from ClinVar PMID:25741868
- TUBB: IAGP from ClinVar PMID:25741868
- TUBB3 (tubulin beta 3 class III): IAGP from ClinVar PMID:18414213; IAGP from ClinVar PMID:25741868
- TUBB4A: IAGP from ClinVar; IAGP from ClinVar PMID:22791712; IAGP from ClinVar PMID:24785942; 1 more
- TYR: IAGP from ClinVar PMID:13680365; IAGP from ClinVar PMID:1429711; IAGP from ClinVar PMID:16907708; 2 more
- UGP2: IAGP from ClinVar PMID:25741868
- WFS1: IAGP from ClinVar PMID:19292454
- ZNF408: IAGP from ClinVar PMID:23716654

Genes annotated directly: IAGP from ClinVar (27):
- BFSP2 (beaded filament structural protein 2)
- CSDE1 (cold shock domain containing E1)
- CTCF (CCCTC-binding factor)
- DSE (dermatan sulfate epimerase)
- ELOVL4 (ELOVL fatty acid elongase 4)
- FAT4 (FAT atypical cadherin 4)
- FRMPD4 (FERM and PDZ domain containing 4)
- GYG2 (glycogenin 2)
- IGDCC4 (immunoglobulin superfamily DCC subclass member 4)
- KATNIP (katanin interacting protein)
- KDM5B (lysine demethylase 5B)
- MAF (MAF bZIP transcription factor)
- MED13L (mediator complex subunit 13L)
- MSTO1 (misato mitochondrial distribution and morphology regulator 1)
- MTHFR (methylenetetrahydrofolate reductase)
- MYO5A (myosin VA)
- ORC3 (origin recognition complex subunit 3)
- PCDH19 (protocadherin 19)
- PMPCB (peptidase, mitochondrial processing subunit beta)
- PQBP1 (polyglutamine binding protein 1)
- RUBCN (rubicon autophagy regulator)
- SENP7 (SUMO specific peptidase 7)
- SLC9A1 (solute carrier family 9 member A1)
- SMARCE1 (SWI/SNF related BAF chromatin remodeling complex subunit E1)
- SNRNP200 (small nuclear ribonucleoprotein U5 subunit 200)
- SPTBN4 (spectrin beta, non-erythrocytic 4)
- ZBTB20 (zinc finger and BTB domain containing 20)

Further genes annotated to more specific terms (26):
AHR ATF6 ATOH7 BCKDK CPSF3 DCT DIAPH1 EFL1 FGF14 GFAP HPS1 KIDINS220 LOC130063717 LRBA MBD5 NRL OPA3 PROC ROBO1 RPE65 SIX6 SLC6A6 SMARCB1 TULP1 TYRP1
UNC80

Disease: pathologic nystagmus
Involuntary movements of the eye that are divided into two types, jerk and pendular. Jerk nystagmus has a slow phase in one direction followed by a corrective fast phase in the opposite direction, and is usually caused by central or peripheral vestibular dysfunction. Pendular nystagmus features oscillations that are of equal velocity in both directions and this condition is often associated with visual loss early in life. (Adams et al., Principles of Neurology, 6th ed, p272)
Identifier: DOID:9650
Synonyms: conjugate nystagmus; convergence nystagmus; Fatigable Positional Nystagmus; Horizontal Nystagmus; Jerk Nystagmus; Multidirectional Nystagmus
Parent terms: is a ocular motility disease
Child terms with annotated genes: episodic ataxia type 2 (2); congenital nystagmus (43)
